Transcription factor: ZNF613 (zinc finger protein 613)
Species: Homo sapiens
Database: ChEA3, ARCHS4 co-expression library
Content: the 300 genes whose expression follows the factor's most closely across public RNA-seq samples

Co-expressed genes (300):
DMRTB1, MINK1, U2AF2, GANAB, PRKCSH, TAOK2, SBF1, BAG6, PPP1R9B, NFE2L1, ATXN7L3, ZNF99, MOGS, INPPL1, CIC, PRRC2A, NANOG, UPF1, GNB1, TLE5, INTS1, CENPB, PRPF19, SNRNP70, MGAT4B,
HNRNPL, NUCB1, ZNF69, KDM5C, ANKRD10, TMEM259, NELFB, HNRNPUL1, SZRD1, SDF4, PHYHD1, PPP6R1, SREBF2, PBX2, SCAF1, FAM168B, CDC42BPB, BLTP2, ERF, MYH9, ATN1, APH1A, DVL1, ANAPC2, ZC3H7B,
ARF3, TRAF7, ARHGDIA, CTDNEP1, GNB2, MPRIP, NACC1, ZNF716, ZNF649, AKT1, LENG8, CLUH, HNRNPUL2, FBXL19, ACTN4, SCRIB, TLN1, NEURL4, TCF23, NOP9, CHMP4B, PRKACA, PPP1R12C, MTA2, SKI,
MAZ, HDGF, EIF4G1, HNRNPUL2-BSCL2, EEF2, MLYCD, ANKRD52, DAB2IP, GLB1L3, INF2, ZNF850, ZNF674, USP19, FLNA, ISY1-RAB43, SMG5, DGCR2, DNAJB2, ZNF713, ATP1A1, FAM120A, PTPN23, ZMIZ2, CLSTN1, FBRS,
BTBD2, LINC02210, ZDHHC8, ARSG, DNAJC5, MFN2, RAB5C, CSNK1G2, SH3BP5L, PPP3R1, PTPA, PKN1, USP5, SF3A1, CABP4, SRRM2, PKM, WDTC1, INO80E, ABHD17A, APP, CARM1, ZNF396, ANXA6, SPTAN1,
PIEZO1, ZNF865, CIZ1, LASP1, GLYR1, VARS1, ZNF626, CALM3, PCBD2, KIF1C, ADGRD2, MAPDA, MAPK8IP3, PIP5K1C, PCNX3, SEC61A1, ABL1, PLCG1, TMEM266, ARFGAP1, ZNF598, HIRA, IFT22, YWHAG, UBTF,
BCL9L, RNF40, LRRC59, EHBP1L1, PES1, LRRD1, NOMO2, NDST1, SLC4A2, ZNF793, BNIP3P37, PLXNB2, RAVER1, ADD1, ZBTB4, PSMD3, DNM2, PKD1P1, PRR12, EIF4E, TMEM63B, CCAR2, OR7D2, ARHGEF11, RPS6KA4,
FOXL2NB, RAD23B, MLLT1, PITPNM1, NIBAN2, FLII, DLST, CHPF2, ATXN2L, ZBTB8B, MOGAT3, GVQW1, ZNF814, PKD1L2, P4HB, MTA1, PCDHGA8, BCL2L2, TMEM33, DGKZ, GCN1, SF1, BCL2L14, CAPNS1, LMNB2,
CLCN7, SPRYD4, MORN3, REXO1, DCAF15, GPR107, ZNF768, NPFFR1, RNFT2, SART1, DDX50P1, SUPT6H, ZNF442, ZNF556, ANXA11, ARHGAP35, TMEM52B, YKT6, ZNF431, ZNF684, CMTR1, ARHGEF2, MAP7D1, ATAD3A, PDE4C,
TBC1D9B, IZUMO2, ZNF774, HNRNPA1P54, ZFP42, CAPN1, CYP4F8, DCTN1, TYW5, ZNF320, SEPTIN9, VSIG10, CLPTM1, TRIM28, XAB2, GIPC1, TMEM213, ZNF512B, HDLBP, SLC16A10, SENP3, DYNLL2, FAM221A, GTF2IRD2, TMEM184B,
CHERP, SLC2A4RG, ZNF665, OLA1P3, MYO1C, PRR19, TRIM73, ACIN1, REPIN1, AP2B1, ZNF7, CHD3, LSM14B, ZNHIT3, WDR12, UBA1, DAZAP1, MTSS2, TNRC18, ATP2A2, PNPLA6, SH2D6, GSK3A, ZNF43, AP2A1,
ZDHHC5, SBNO2, HSCB, CAPN15, STRN4, IRF2BP1, HDAC7, PDCD6IPP2, MSN, KLF13, ACAP3, ZFAND3, ZBTB3, ADAM15, ZNF826P, GTF3C1, RAI1, MRPS17P1, KIR3DX1, PPP5D1P, CEP170B, LMF2, ZNF829, ACADVL, FAAP24
